Organism: Xenopus laevis
Source: Alliance of Genome Resources disease annotations
Evidence codes: IEA electronic annotation

Associated genes (2):
- fam50a.L (family with sequence similarity 50 member A L homeolog): implicated via orthology, IEA based on FAM50A (Hsa)
- fam50a.S (family with sequence similarity 50 member A S homeolog): implicated via orthology, IEA based on FAM50A (Hsa)

Disease: Armfield syndrome
A syndromic X-linked intellectual disability characterized by intellectual disability, short stature, seizures, and small hands and feet and in some cases cleft palate or cataracts/glaucoma that has material basis in variation in the chromosomal region Xq28.
Identifier: DOID:0050764
Synonyms: Armfield X-Linked Mental Retardation Syndrome; FAM50A-RELATED CONDITION; Mental Retardation, X-Linked, Armfield Type; MRXSA; X-linked intellectual disability, Armfield type; X-linked mental retardation syndrome, Armfield type
Parent terms: is a syndromic X-linked intellectual disability; is a syndrome
